Organism: Homo sapiens
Source: Enrichr library GWAS Catalog 2025
Set type: genes mapped to variants associated with a trait
Resource: https://www.ebi.ac.uk/gwas

Genes (9):
FOXE1, ABCC4, SUGCT, LTB4R, DHRS1, ADCY4, NOP9, INHBA, CIDEB

Set: PARENT OF ORIGIN EFFECT ON LANGUAGE IMPAIRMENT (PATERNAL)
